PcaR iModulon
Pseudomonas putida KT2440, iModulonDB, dataset precise321

Regulator: PcaR
Function: Aromatic acid catabolism
Category: Carbon
Overlap with the known regulon: precision 20%, recall 100%
Method: independent component analysis of an RNA expression compendium
Expression variance explained: 1.63%

Member genes:
- PP_0175: putative transcriptional regulator [Transcription]
- PP_0176: putative efflux transporter [Function unknown]
- PP_0178: putative efflux pump [Defense mechanisms]
- PP_0487: conserved membrane protein of unknown function [Function unknown]
- PP_5458: conserved exported protein of unknown function
- pcaK (PP_1376): 4-hydroxybenzoate transporter [Amino acid transport and metabolism]
- pcaF-I (PP_1377): beta-ketoadipyl-CoA thiolase [Lipid transport and metabolism]
- pcaT (PP_1378): alpha-ketoglutarate permease [Amino acid transport and metabolism]
- pcaB (PP_1379): 3-carboxy-cis,cis-muconate cycloisomerase [Nucleotide transport and metabolism]
- pcaD (PP_1380): 3-oxoadipate enol-lactonase 2 [Function unknown]
- pcaC (PP_1381): 4-carboxymuconolactone decarboxylase [Function unknown]
- galP-II (PP_1383): porin-like protein [Function unknown]
- ttgR (PP_1387): Probable HTH-type transcriptional regulator TtgR [Transcription]
- PP_1399: conserved exported protein of unknown function
- PP_1864: conserved protein of unknown function [Function unknown]
- fadH (PP_2008): 2,4-dienoyl-CoA reductase [Energy production and conversion]
- PP_2222: conserved protein of unknown function
- PP_2406: putative quinate/shikimate dehydrogenase [Amino acid transport and metabolism]
- PP_2604: major facilitator family transporter [Carbohydrate transport and metabolism]
- pcaY (PP_2643): aromatic acid chemoreceptor [Cell motility]
- mhpT (PP_3349): 3-hydroxyphenylpropionate / 3-hydroxycinnamate:H+ symporter [Amino acid transport and metabolism]
- PP_3350: conserved exported protein of unknown function [Cell wall/membrane/envelope biogenesis]
- atsA (PP_3352): Arylsulfatase [Inorganic ion transport and metabolism]
- PP_3353: putative sulfatase-modifying factor (C-alpha-formyglycine- generating enzyme) [Function unknown]
- PP_3354: putative Acyl-CoA dehydrogenase, ferrulic acid biotransformation protein [Energy production and conversion]
- PP_3355: Beta-ketothiolase [Lipid transport and metabolism]
- fcs (PP_3356): feruloyl-CoA-synthetase [Lipid transport and metabolism]
- vdh (PP_3357): vanillin dehydrogenase [Energy production and conversion]
- PP_3358: hydroxycinnamoyl-CoA hydratase-lyase [Lipid transport and metabolism]
- PP_3359: putative Hydroxycinnamic acid degradation regulator [Transcription]
- PP_3360: conserved membrane protein of unknown function [Cell wall/membrane/envelope biogenesis]
- PP_3494: conserved exported protein of unknown function [Function unknown]
- PP_3536: conserved protein of unknown function
- pobA (PP_3537): p-hydroxybenzoate hydroxylase [Energy production and conversion]
- PP_3671: Oxidoreductase, aldo/keto reductase family [Function unknown]
- vanA (PP_3736): vanillate O-demethylase oxygenase subunit [Inorganic ion transport and metabolism]
- vanB (PP_3737): vanillate O-demethylase oxidoreductase [Energy production and conversion]
- galP-IV (PP_3739): porin-like protein [Function unknown]
- PP_3740: Major facilitator family transporter [Amino acid transport and metabolism]
- pcaI (PP_3951): 3-oxoadipate CoA-transferase subunit A [Lipid transport and metabolism]
- pcaJ (PP_3952): 3-oxoadipate CoA-transferase subunit A [Lipid transport and metabolism]
- azoR2 (PP_4538): FMN-dependent NADH-azoreductase 2 [Energy production and conversion]
- PP_4557: conserved exported protein of unknown function [Function unknown]
- pcaG (PP_4655): protocatechuate 3,4-dioxygenase alpha chain [Secondary metabolites biosynthesis, transport, and catabolism]
- pcaH (PP_4656): protocatechuate 3,4-dioxygenase beta chain [Secondary metabolites biosynthesis, transport, and catabolism]
